Relations of Homo sapiens FAM131C in curated interaction databases, through Pathway Commons

FAM131C interacts with ACVR2A (BioGRID) [PMID 33961781]; AGPAT2 (BioGRID) [PMID 33961781]; APP (BioGRID) [PMID 21832049]; CRYAA (BioGRID) [PMID 24453475]; DNAJA3 (IntAct/BioGRID/HPRD) [PMID 16189514]; EWSR1 (IntAct/BioGRID/HPRD) [PMID 16189514]; GRN (IntAct/BioGRID/HPRD) [PMID 16189514, 32814053]; HPCAL4 (IntAct/BioGRID) [PMID 21516116, 25416956, 32296183]; LMO3 (IntAct/BioGRID) [PMID 25416956]; MAD1L1 (IntAct/BioGRID/HPRD) [PMID 16189514]; NDN (IntAct/BioGRID) [PMID 24722188, 26871637]; RHBDF2 (BioGRID) [PMID 33961781]; SFI1 (BioGRID) [PMID 25416956]; UNC119B (BioGRID) [PMID 33961781]; VSNL1 (IntAct/BioGRID/HPRD) [PMID 16189514, 25416956, 32296183]; WWP2 (BioGRID) [PMID 35331737].